# DHTKD1

Organism: Homo sapiens
Source: miEAA, NPInter mature

microRNAs (28):
hsa-miR-134-5p, hsa-miR-449a, hsa-miR-16-1-3p, hsa-miR-2278, hsa-miR-217-5p, hsa-miR-663a, hsa-miR-520h, hsa-miR-520g-3p, hsa-miR-221-3p, hsa-miR-3160-3p, hsa-miR-7-1-3p, hsa-miR-3118, hsa-miR-34c-3p, hsa-miR-34a-3p, hsa-miR-941, hsa-miR-449c-3p, hsa-miR-3173-3p, hsa-miR-449b-3p, hsa-miR-3167, hsa-miR-489-3p, hsa-miR-1303, hsa-miR-1908-5p, hsa-miR-551b-3p, hsa-miR-495-3p, hsa-miR-1827,
hsa-miR-34b-3p, hsa-miR-625-3p, hsa-miR-7-2-3p
